# Anhidrosis

Organism: Homo sapiens
Source: Enrichr library DisGeNET
Set type: genes associated with a disease
Resource: https://www.disgenet.org

Genes (25):
- EDA (ectodysplasin A)
- NFKBIA (NFKB inhibitor alpha)
- TP63 (tumor protein p63)
- WNK1 (WNK lysine deficient protein kinase 1)
- ERCC8 (ERCC excision repair 8, CSA ubiquitin ligase complex subunit)
- EDARADD (EDAR associated via death domain)
- RETREG1 (reticulophagy regulator 1)
- MBTPS2 (membrane bound transcription factor peptidase, site 2)
- FUCA1 (alpha-L-fucosidase 1)
- GAL3ST1 (galactose-3-O-sulfotransferase 1)
- ITPR2 (inositol 1,4,5-trisphosphate receptor type 2)
- NAA50 (N-alpha-acetyltransferase 50, NatE catalytic subunit)
- KIF1A (kinesin family member 1A)
- BCS1L (BCS1 ubiquinol-cytochrome c reductase complex chaperone)
- CASZ1 (castor zinc finger 1)
- TRPV3 (transient receptor potential cation channel subfamily V member 3)
- EDAR (ectodysplasin A receptor)
- ERCC6 (ERCC excision repair 6, chromatin remodeling factor)
- CST12P (cystatin 12, pseudogene)
- NTRK1 (neurotrophic receptor tyrosine kinase 1)
- SPTLC2 (serine palmitoyltransferase long chain base subunit 2)
- NGF (nerve growth factor)
- IKBKG (inhibitor of nuclear factor kappa B kinase regulatory subunit gamma)
- SLC35A1 (solute carrier family 35 member A1)
- SCN9A (sodium voltage-gated channel alpha subunit 9)
